# Hereditary angioedema type 2

Organism: Homo sapiens
Source: Orphanet rare diseases and associated genes

Hereditary angioedema type 2 (HAE 2) is a form of hereditary angioedema characterized by acute edema in subcutaneous tissues, viscera and/or the upper airway.

Associated genes (1):
- SERPING1 (serpin family G member 1): disease-causing germline mutation(s), PMID:24456027

Identifier: ORPHA:100051
Parent terms: is a Hereditary angioedema with C1Inh deficiency
